Organism: Homo sapiens
Source: Human Protein Atlas

Genes (6):
ATP7B, ATP7A, HEPHL1, ATOX1, SLC31A1, SLC31A2

Gene class: Copper transport
